Organism: Mus musculus
Source: singleCellBase
Tissue: Lung and lymph node

Markers, PMID 32183351 (3):
Ptprc, Cd79a, Cd19

Cell type: B cells, Lung and lymph node
Papers: Comparative Molecular Analysis of Cancer Behavior Cultured In Vitro, In Vivo, and Ex Vivo
